# PPP3CA

Organism: Homo sapiens
Source: Harmonizome dataset Pathway Commons Protein-Protein Interactions
Set type: interacting protein
Association: protein-protein associations from low-throughput or high-throughput protein-protein interaction data
Measurement: association by data aggregation

protein phosphatase 3, catalytic subunit, alpha isozyme.  (NCBI Entrez Gene Database, 5530)

Genes (358):
NFATC3, IRF2BP1, FOXK1, TRPM8, CATSPER2, EIF4A1, ATP2B4, IRF2, RPS25, TNPO1, NASP, MRI1, SOS1, TMOD3, TRPC3, S100A6, AP2B1, TPM2, PFDN5, TUBB, CNGB1, FSCN1, DAPK3, CACNA1A, RPS28,
RUVBL1, ATP2B2, ATP2B1, ABL1, HTR3A, PPP1CB, SOD1, MAPK7, PPP2R2A, MYH10, LMO7, HNRNPK, SLC25A3, DYNLL1, KRT8, CFL2, ANXA6, KRT18, RXRB, VCP, FLNA, SPTAN1, DBN1, AP2M1, ABLIM3,
TRPC5, CBR1, HNRNPA1, HADHB, SMU1, PTBP1, HCFC2, GABRA1, ACTG1, ARPC5, RPL27A, HTR3D, SPTBN1, VAV3, CACNB2, TAF1, GSTM1, H3C2, GRWD1, DDX39B, RPL18, PRKCZ, CNGA1, GSTM3, HNRNPH2,
SRP14, RPS23, SYNJ1, PLEC, UGDH, ATG7, MCOLN2, ITPR2, AP2A1, MYO1C, SHC1, TRPV3, TSN, SRI, CAPZB, PLS3, ARPC2, RYR2, RPL27, RUVBL2, PRDX1, RPS16, MYC, CRTC2, MYO6,
PRKDC, RPL3, LUZP1, TRPC4, AKAP5, RPS14, PPIA, RCAN1, PKM, MAX, KRT7, RPL7, PPP3R1, GSN, RPL21, MATR3, RPL12, PPP6R3, RPL4, LIMA1, SERPINH1, CATSPER4, H2BC9, ACTN1, TNPO3,
TUBA1B, KCNIP3, CATSPERB, HTR3C, FOXK2, RPL18A, RPL35A, GMFB, HSPD1, RPS3A, SRP9, RPS8, BCL2, CORO1C, DLD, KRT17, TAOK2, TUBB4B, CACNA1C, RPS20, PHGDH, HNRNPU, UBC, ATAD3A, ARPC4,
RBBP7, PAWR, DST, H2AC19, CFL1, AP5Z1, CATSPERG, TRPC7, PTEN, TRDN, CEP76, GABRB2, RAI14, TRPM3, FKBP1A, MAT2B, TPM1, RPL30, DUT, RPLP2, RPL36, TRPV4, ACTR2, ATP2B3, GSTP1,
LMNA, HCFC1, HSPB1, RPL23A, UACA, EEF1G, TRPC4AP, P2RX1, VBP1, PDIA6, PPP1R9B, SHMT2, XRCC6, LASP1, PABPC1, HNRNPH1, FKBP8, ABLIM1, FLII, EIF4A3, RCC2, SLC25A4, SSBP1, SPECC1L, NR3C1,
CAMK2D, CATSPER3, TPCN1, TRPC6, HSPA8, NRDC, RYR3, GABRG2, MYOZ3, CACNA1E, SCIN, NFATC2, MYO1A, PRKAR2A, HSPA5, PTPN11, AKT1, MYO18A, PDCD6, CORO1B, DNAJA2, PRMT5, TUFM, MYH9, SVIL,
RPS9, RACGAP1, MARCHF7, TRPV5, FKBP1B, ATP5F1A, TP53, BCLAF1, TRPM6, UBB, SYNPO, IQGAP1, ACTR3, ILF3, ARPC1A, MYL12A, SPECC1, TRPV1, BAD, RYR1, RPS18, CBLB, TRPA1, IPO7, RPS11,
TUBB3, RPL10, LUC7L2, NFATC1, RPS15A, PPP1R12A, TRPV6, CACNA1B, NPM1, IMPDH2, THRAP3, AP2S1, MYO1B, ACTG2, ITPR1, CACNG4, ITPR3, CATSPER1, HTR3B, TRPV2, H4C6, EEF1A1, RPS3, ARPC3, USP14,
RPL23, RPL26, PDE4D, CACNB3, CACNA2D3, CLMB, TUBA4A, HSP90AB1, MCOLN1, CACNB4, RPS26, MYOZ1, CACNG2, HNRNPA2B1, PSMA6, PCMT1, P3H1, RPL24, UTRN, PDLIM7, SMARCA5, DLST, CACNB1, LRRFIP2, FLNB,
SNRPD2, MYL6, RPS5, DDX5, XPO5, VAV2, STIM1, PPP3CB, NEXN, PPP1R1B, HTRA1, EGFR, IRF2BPL, MCOLN3, CATSPERD, MYO3B, HNRNPF, RHOC, TRPC1, EPPK1, TRPM7, RPS13, CTTN, NUCLEOLIN, ANXA2,
TRAF3, NFATC4, CACNA1D, MYH14, EEF2, ACTN4, NONO, PHLPP2, IRF2BP2, RPL31, CABIN1, CD59, MPRIP, ORAI1, CCM2L, CALM1, RCAN2, CACNA2D2, TRPM1, SRSF10, TRPM2, CLIC2, ACTC1, SAFB2, TPCN2,
GRB2, CASP3, DDX6, DHX9, ADRB2, MYOZ2, HSPA1L, WDR1

Link: http://www.ncbi.nlm.nih.gov/gene/5530
